Organism: Homo sapiens
Source: Harmonizome dataset GAD Gene-Disease Associations
Set type: disease
Association: gene-disease associations curated from genetic association studies
Measurement: genetic association by data aggregation from genome-wide association and other genetic association studies

Genes (42):
DCBLD1 ZFPM2 AVEN CDH10 HDAC9 KIAA1217 FHIT MALRD1 ACSS3 TMEM132C SERBP1 CAMK2A ASTN2 NUCKS1 NEK3 CDK8 SYT9 SND1 ZCCHC2 NEGR1 SLC44A3 LINGO2 C1orf21 TMEM131L DOK6
WFDC9 DPP6 TRPS1 DENND2B HIVEP3 VPS53 GLRA2 APOOL SRPX2 PDE4D ZNF277 WDR72 GPC5 SLC35A5 ZSCAN20 NKAIN3 LSAMP

Set: mental competency
